CENPT (centromere protein T)
Homo sapiens, GTRD 20.06

Method: at least one ChIP-seq meta-cluster of the factor in the promoter, -1000 to +100 bp from the transcription start site

Bound genes (92):
- AC103591.3
- AL121845.4
- ARID4A (AT-rich interaction domain 4A)
- ARMC1 (armadillo repeat containing 1)
- ARMH4 (armadillo like helical domain containing 4)
- ATP2C1 (ATPase secretory pathway Ca2+ transporting 1)
- ATP5F1B (ATP synthase F1 subunit beta)
- ATP6V1G1 (ATPase H+ transporting V1 subunit G1)
- BABAM1 (BRISC and BRCA1 A complex member 1)
- BIRC3 (baculoviral IAP repeat containing 3)
- BTRC (beta-transducin repeat containing E3 ubiquitin protein ligase)
- CCR9 (C-C motif chemokine receptor 9)
- CD209 (CD209 molecule)
- CDK1 (cyclin dependent kinase 1)
- CEP128 (centrosomal protein 128)
- CPAMD8 (C3 and PZP like alpha-2-macroglobulin domain containing 8)
- CYTIP (cytohesin 1 interacting protein)
- DAD1 (defender against cell death 1)
- DNAJB4 (DnaJ heat shock protein family (Hsp40) member B4)
- DUSP19 (dual specificity phosphatase 19)
- ENSG00000163156
- ENSG00000171570
- ENSG00000188280
- ENSG00000214106
- ENSG00000230021
- ENSG00000234816
- ENSG00000250677
- ENSG00000257994
- ENSG00000259953
- ENSG00000269307
- ENSG00000282988
- EPCIP-AS1 (EPCIP antisense RNA 1)
- FAHD1 (FAH domain containing oxaloacetate decarboxylase 1)
- FCRL4 (Fc receptor like 4)
- FNDC3A (fibronectin type III domain containing 3A)
- GNAS (GNAS complex locus)
- GOLM2 (golgi membrane protein 2)
- GRAMD1B (GRAM domain containing 1B)
- H2AC13 (H2A clustered histone 13)
- H2AC14 (H2A clustered histone 14)
- H2AC15 (H2A clustered histone 15)
- H2AC16 (H2A clustered histone 16)
- H2AC7 (H2A clustered histone 7)
- H2BC13 (H2B clustered histone 13)
- H2BC14 (H2B clustered histone 14)
- H2BC15 (H2B clustered histone 15)
- H2BC16P (H2B clustered histone 16, pseudogene)
- H2BC3 (H2B clustered histone 3)
- H2BC5 (H2B clustered histone 5)
- H2BC7 (H2B clustered histone 7)
- H3-3B (H3.3 histone B)
- H4C3 (H4 clustered histone 3)
- HAGH (hydroxyacylglutathione hydrolase)
- HLA-DMB (major histocompatibility complex, class II, DM beta)
- HYLS1 (HYLS1 centriolar and ciliogenesis associated)
- IL21R (interleukin 21 receptor)
- ILF2 (interleukin enhancer binding factor 2)
- KATNB1 (katanin regulatory subunit B1)
- KLHDC9 (kelch domain containing 9)
- LCP1 (lymphocyte cytosolic protein 1)
- LINC02909 (long independently transcribed non-coding RNA 2909)
- LINC03034 (long independently transcribed non-coding RNA 3034)
- LOC101928008 (uncharacterized LOC101928008)
- LOC124906195 (small nucleolar RNA U3)
- LYSMD1 (LysM domain containing 1)
- MCM3 (minichromosome maintenance complex component 3)
- MPND (MPN domain containing)
- MRPL22 (mitochondrial ribosomal protein L22)
- MTCO3P12 (MT-CO3 pseudogene 12)
- NLRP4 (NLR family pyrin domain containing 4)
- PAXBP1 (PAX3 and PAX7 binding protein 1)
- PER1 (period circadian regulator 1)
- POLR3A (RNA polymerase III subunit A)
- PSMA3-AS1 (PSMA3 antisense RNA 1)
- RAB4B (RAB4B, member RAS oncogene family)
- RGS1 (regulator of G protein signaling 1)
- RHEX (regulator of hemoglobinization and erythroid cell expansion)
- RPLP2P4 (ribosomal protein lateral stalk subunit P2 pseudogene 4)
- SNORD59A (small nucleolar RNA, C/D box 59A)
- STAP2 (signal transducing adaptor family member 2)
- STIP1 (stress induced phosphoprotein 1)
- SYTL3 (synaptotagmin like 3)
- TAT-AS1 (TAT antisense RNA 1)
- TBC1D1 (TBC1 domain family member 1)
- TLL2 (tolloid like 2)
- TMEM277P (transmembrane protein 277, pseudogene)
- TRAFD1 (TRAF-type zinc finger domain containing 1)
- TRMT1 (tRNA methyltransferase 1)
- UBALD2 (UBA like domain containing 2)
- VXN (vexin)
- WDCP (WD repeat and coiled coil containing)
- ZNF19 (zinc finger protein 19)
